# dilated cardiomyopathy 1HH

Organism: Homo sapiens
Source: Alliance of Genome Resources disease annotations
Evidence codes: IAGP association of genotype and phenotype; IEA electronic annotation

A dilated cardiomyopathy that has material basis in mutation in the BAG3 gene on chromosome 10q26.11.

Associated genes (1):
- BAG3 (BAG cochaperone 3): implicated via orthology, IEA based on Bag3 (Mmu) | implicated, IAGP

Identifier: DOID:0110448
Synonyms: CMD1HH
Parent terms: is a autosomal dominant disease; is a dilated cardiomyopathy
